Organism: Rattus norvegicus
Source: miRDB v6.0
Method: targets predicted by MirTarget, scored from 50 to 100; a score above 80 is most likely real

Predicted targets, score 80 to 90 (34):
Sod2 Bhlhe22 Rps6kb1 Atn1 Dnajb9 Fkbp7 Peli1 Eno2 Ywhaz Spindoc Snx30 Fntb Ppp1r42 Rnf168 Ehmt1 Eras Ppp1r14c Ptpn11 Nemp1 Dse Kcng4 Dusp22 Vamp2 Atp13a5 Pam
Pcmtd2 Wdr26 Cdk2ap2 Irx2 Katna1 Afp Mppe1 Txndc17 Mlst8

Predicted targets, score 90 to 100 (12):
- Aftph (aftiphilin)
- Fbxo30 (F-box protein 30)
- G3bp1 (G3BP stress granule assembly factor 1)
- Lurap1l (leucine rich adaptor protein 1-like)
- Pim3 (Pim-3 proto-oncogene, serine/threonine kinase)
- Rasal3 (RAS protein activator like 3)
- Spp1 (secreted phosphoprotein 1)
- Terb2 (telomere repeat binding bouquet formation protein 2)
- Tjp1 (tight junction protein 1)
- Tmem169 (transmembrane protein 169)
- Ube2b (ubiquitin-conjugating enzyme E2B)
- Zzz3 (zinc finger, ZZ-type containing 3)

microRNA: rno-miR-3576
